Relations of Homo sapiens LCN6 in curated interaction databases, through Pathway Commons

LCN6 interacts with ABCA2 (BioGRID) [PMID 33961781]; ACSL4 (BioGRID) [PMID 33961781]; ARSB (BioGRID) [PMID 33961781]; ARSK (BioGRID) [PMID 33961781]; ART5 (BioGRID) [PMID 33961781]; B3GNT2 (BioGRID) [PMID 33961781]; B4GALT6 (BioGRID) [PMID 33961781]; BCHE (BioGRID) [PMID 33961781]; BMP1 (BioGRID) [PMID 33961781]; BMP7 (BioGRID) [PMID 33961781]; C15orf39 (BioGRID) [PMID 33961781]; CEMIP2 (BioGRID) [PMID 33961781]; CERCAM (BioGRID) [PMID 33961781]; CHPF2 (BioGRID) [PMID 33961781]; CHST12 (BioGRID) [PMID 33961781]; CHST7 (BioGRID) [PMID 33961781]; CHSY1 (BioGRID) [PMID 33961781]; CHSY3 (BioGRID) [PMID 33961781]; CNNM3 (BioGRID) [PMID 33961781]; COCH (BioGRID) [PMID 33961781]; CRLF1 (BioGRID) [PMID 33961781]; CTSF (BioGRID) [PMID 33961781]; ENPP1 (BioGRID) [PMID 33961781]; ERF (BioGRID) [PMID 33961781]; FAM210A (BioGRID) [PMID 33961781].
LCN6 interacts with FKBP14 (BioGRID) [PMID 33961781]; FOXRED2 (BioGRID) [PMID 33961781]; GDF11 (BioGRID) [PMID 33961781]; GLB1L (BioGRID) [PMID 33961781]; GPC4 (BioGRID) [PMID 33961781]; HS3ST1 (BioGRID) [PMID 33961781]; HS6ST2 (BioGRID) [PMID 33961781]; HSD17B7 (BioGRID) [PMID 33961781]; HSPA5 (BioGRID) [PMID 33961781]; IDUA (BioGRID) [PMID 33961781]; IL17RA (BioGRID) [PMID 33961781]; ITGA4 (BioGRID) [PMID 33961781]; LINGO1 (BioGRID) [PMID 33961781]; LMLN (BioGRID) [PMID 33961781]; MAN2A1 (BioGRID) [PMID 33961781]; MAN2B2 (BioGRID) [PMID 33961781]; MICU2 (BioGRID) [PMID 33961781]; NDST1 (BioGRID) [PMID 33961781]; NXPE3 (BioGRID) [PMID 33961781]; OS9 (BioGRID) [PMID 33961781]; PLTP (BioGRID) [PMID 33961781]; POGLUT1 (BioGRID) [PMID 33961781]; POGLUT2 (BioGRID) [PMID 33961781]; POTEF (BioGRID) [PMID 33961781]; PXDN (BioGRID) [PMID 33961781].
LCN6 interacts with RTN4RL2 (BioGRID) [PMID 33961781]; SEMA4D (BioGRID) [PMID 33961781]; SEMA4G (BioGRID) [PMID 33961781]; SEMA6B (BioGRID) [PMID 33961781]; SERPINE2 (BioGRID) [PMID 33961781]; SIL1 (BioGRID) [PMID 33961781]; SLCO1A2 (BioGRID) [PMID 33961781]; SRC (BioGRID) [PMID 33961781]; ST3GAL4 (BioGRID) [PMID 33961781]; SULF2 (BioGRID) [PMID 33961781]; TENM3 (BioGRID) [PMID 33961781]; TRHDE (BioGRID) [PMID 33961781]; TXNDC11 (BioGRID) [PMID 33961781]; TXNDC15 (BioGRID) [PMID 33961781]; UGDH (BioGRID) [PMID 33961781]; UGT8 (BioGRID) [PMID 33961781]; WNT5A (BioGRID) [PMID 33961781].